# Parkinsonism

Organism: Xenopus laevis
Source: Alliance of Genome Resources disease annotations
Evidence codes: IEA electronic annotation

A movement disorder that is characterized by disturbances of balance, gait and posture.

Associated genes (21):
- bdnf.L (brain-derived neurotrophic factor L homeolog): implicated via orthology, IEA based on BDNF (Hsa)
- bdnf.S (brain-derived neurotrophic factor S homeolog): implicated via orthology, IEA based on BDNF (Hsa)
- fgf2.L (fibroblast growth factor 2 L homeolog): implicated via orthology, IEA based on FGF2 (Hsa)
- fgf2.S (fibroblast growth factor 2 S homeolog): implicated via orthology, IEA based on FGF2 (Hsa)
- gch1.L (GTP cyclohydrolase 1 L homeolog): implicated via orthology, IEA based on GCH1 (Hsa)
- gch1.S (GTP cyclohydrolase 1 S homeolog): implicated via orthology, IEA based on GCH1 (Hsa)
- gdnf.L (glial cell derived neurotrophic factor L homeolog): implicated via orthology, IEA based on GDNF (Hsa)
- gdnf.S (glial cell derived neurotrophic factor S homeolog): implicated via orthology, IEA based on GDNF (Hsa)
- hspa1a.L (heat shock protein family A (Hsp70) member 1A L homeolog): implicated via orthology, IEA based on HSPA1A (Hsa)
- hspa1a.S (heat shock protein family A (Hsp70) member 1A S homeolog): implicated via orthology, IEA based on HSPA1A (Hsa)
- ireb2.L (iron responsive element binding protein 2 L homeolog): marker via orthology, IEA based on IREB2 (Hsa)
- lrrk2.L (leucine-rich repeat kinase 2 L homeolog): implicated via orthology, IEA based on LRRK2 (Hsa)
- manf.L (mesencephalic astrocyte-derived neurotrophic factor L homeolog): implicated via orthology, IEA based on MANF (Hsa)
- manf.S (mesencephalic astrocyte-derived neurotrophic factor S homeolog): implicated via orthology, IEA based on MANF (Hsa)
- park7.L (parkinson protein 7 L homeolog): implicated via orthology, IEA based on PARK7 (Hsa)
- park7.S (parkinson protein 7 S homeolog): implicated via orthology, IEA based on PARK7 (Hsa)
- th.L (tyrosine hydroxylase L homeolog): implicated via orthology, IEA based on TH (Hsa)
- th.S (tyrosine hydroxylase S homeolog): implicated via orthology, IEA based on TH (Hsa)
- uqcrc1.L (ubiquinol-cytochrome c reductase core protein 1 L homeolog): implicated via orthology, IEA based on UQCRC1 (Hsa)
- vdac1.L (voltage-dependent anion channel 1 L homeolog): marker via orthology, IEA based on VDAC1 (Hsa)
- vdac1.S (voltage-dependent anion channel 1 S homeolog): marker via orthology, IEA based on VDAC1 (Hsa)

Further genes annotated to more specific terms (221):
a2m.S, abl1.L, abl1.S, ache.L, ache.S, adh1c.L, adh1c.S, afdn.L, afdn.S, agtr1.L, agtr1.S, akt1.L, akt1.S, anxa5.L, anxa5.S, apaf1.L, apoa1.L, apoa1.S, apoe.L, apoe.S, app.L, app.S, atm.L, atp6ap2.L, atp6ap2.S,
atxn2.L, atxn2.S, atxn3.L, atxn3.S, b2m.L, b2m.S, casp3.2.L, casp3.2.S, casp3.L, casp9.S, cast.L, cast.S, cck.L, cck.S, chrna4.L, chrna4.S, chrna7.L, chrna7.S, chrnb3.L, chrnb3.S, creb1.L, creb1.S, crh.L, crh.S, crp.2.L,
crp.2.S, crp.4.L, crp.L, cyp1a1.L, cyp1a1.S, dbh.L, dbh.S, dctn1.L, dctn1.S, ddc.L, ddc.S, dnajc13.L, dnajc13.S, dnajc6.L, dnajc6.S, drd5.L, drd5.S, egf.L, egfr.L, egfr.S, eif2ak2.L, eif4g1.L, eif4g1.S, elk1.L, elk1.S,
en1.L, en1.S, ephx1.L, ephx1.S, ephx2.L, epo.L, epo.S, erbb2.L, erbb2.S, esr2.L, fas.S, faslg.L, faslg.S, fbxo7.L, fbxo7.S, gdf5.L, gdf5.S, gigyf2.L, gigyf2.S, gpr37.L, gpr37.S, grk5.L, grk5.S, grk6.L, grk6.S,
grn.L, gstm1.S, gsto1.L, gsto1.S, gsto2.L, gstp1.L, gstt1.L, hmgcr.L, hmgcr.S, hmox1.L, hmox1.S, hnmt.L, hnmt.S, hspa8.L, hspa9.L, hspa9.S, htra2.S, htt.L, htt.S, igf1r.L, igf1r.S, igf2.L, igf2.S, il1b.L, il1b.S,
lpcat1.S, maob.L, maob.S, map2.L, map2.S, mapk1.L, mapk1.S, mapt.L, mapt.S, mtfp1.L, mtrr.L, ndufa13.L, ndufb8.L, ndufb8.S, ndufv2.L, nedd8.L, nedd8.S, nefl.L, nefl.S, ngfr.L, ngfr.S, nos1.L, nos1.S, nos2.L, nos2.S,
nr4a2.L, nr4a2.S, ogg1.L, parp1.L, pcna.L, pcna.S, phactr2.L, phactr2.S, pla2g6.L, pla2g6.S, polg.L, ppargc1a.L, ppargc1a.S, ppp2ca.S, psap.L, psap.S, ptgis.L, ptpa.L, ptpa.S, ptrhd1.L, rab32.L, rab32.S, rab39b.L, rab39b.S, sdha.L,
sdha.S, septin4.L, serpinf1.L, sh3gl2.L, sh3gl2.S, slc11a2.L, slc11a2.S, slc18a2.L, slc18a2.S, slc6a3.S, slc9a6.L, snca.L, snca.S, sncaip.L, sncaip.S, sncb.L, sncb.S, sncg.L, sncg.S, sod1.L, sod1.S, srrm2.L, srrm2.S, synj1.L, synj1.S,
tardbp.L, tardbp.S, tbp.L, tbp.S, tcn2.L, tcn2.S, tfam.L, tfam.S, tmem230.L, tmem230.S, trpm7.L, trpm7.S, uchl1.L, uchl1.S, vdr.L, vdr.S, vip.L, vip.S, vps13c.L, vps35.L, vps35.S

Identifier: DOID:0080855
Synonyms: autosomal dominant juvenile Parkinson disease; autosomal dominant juvenile parkinsonism; Autosomal Recessive Juvenile Parkinson Disease; Autosomal Recesssive Juvenile Parkinsonism; Chromosome 6 Linked Autosomal Recessive Parkinsonism; EPDF
Parent terms: is a movement disease; is a basal ganglia disease
Child terms with annotated genes: Perry syndrome (4); X-linked female-restricted neurodegenerative disorder with Parkinsonism and cognitive impairment (1); X-linked parkinsonism-spasticity syndrome (2); Lewy body dementia (35); secondary Parkinson disease (1); Parkinson's disease (215)
